Organism: Homo sapiens
Source: MSigDB 2026.2.Hs, GO molecular function

Members (27):
IRS1 PIK3R1 CD2AP FOXM1 IGF1R LCK BECN1 INSRR FYN FBXL2 SACK1A NLRC3 IRS2 SACK1B CALM3 HCST GSN JAK2 CBL PTPN13 PIK3AP1 PIK3R2 DAB2IP INSR TYRO3
CORO1A BECN2

Set: GOMF_PHOSPHATIDYLINOSITOL_3_KINASE_BINDING
phosphatidylinositol 3-kinase binding
Exact source: GO:0043548
